Organism: Homo sapiens
Source: Harmonizome dataset ENCODE Transcription Factor Binding Site Profiles (part 2 of 3)
Set type: transcription factor binding site profile
Association: gene-transcription factor binding site profile associations by binding of transcription factor near transcription start site of gene in cell line
Measurement: transcription factor DNA-binding by ChIP-seq

Genes, continued:
HMGCR, HMGCS1, HMGN4, HMMR, HMOX2, HNF1A, HNF1B, HNMT, HNRNPA0, HNRNPA1, HNRNPA1L2, HNRNPA1P10, HNRNPA2B1, HNRNPA3, HNRNPAB, HNRNPC, HNRNPD, HNRNPF, HNRNPH1, HNRNPH2, HNRNPH3, HNRNPK, HNRNPL, HNRNPLL, HNRNPM,
HNRNPUL1, HNRNPUL2, HNRNPUL2-BSCL2, HOMER1, HOXB13, HOXB5, HOXB6, HOXB7, HOXB8, HOXB9, HOXC10, HOXC13, HOXC4, HOXC5, HOXC6, HOXC9, HOXD11, HPD, HPS5, HPS6, HRCT1, HRH1, HROB, HSBP1L1, HSCB,
HSD11B1L, HSD17B11, HSD17B12, HSD17B14, HSD3B7, HSDL2, HSP90AA1, HSP90AB1, HSP90B1, HSPA12A, HSPA13, HSPA1L, HSPA2, HSPA4, HSPA5, HSPA6, HSPA8, HSPA9, HSPB1, HSPB6, HSPB9, HSPBAP1, HSPD1, HSPE1, HSPE1-MOB4,
HTATIP2, HTR1D, HTR5A, HTRA2, HUS1, HYAL3, HYCC2, HYKK, HYMAI, IAH1, IARS1, IBA57, IBTK, ICE1, ICE2, ID1, ID2, ID3, IDE, IDH1, IDH3B, IDI1, IER3, IER5, IER5L,
IFIT2, IFNGR1, IFRD1, IFT122, IFT140, IFT172, IFT20, IFT38, IFT46, IFT52, IFT56, IFT70A, IFT74, IFT80, IFT81, IFT88, IFTAP, IGF2-AS, IGF2BP1, IGF2BP3, IGFBP3, IGFBP4, IGFBP6, IGFL4, IGFLR1,
IGFN1, IGHMBP2, IK, IKBKE, IKBKG, IKZF5, IL11, IL11RA, IL13RA1, IL17RC, IL18, IL20RB, IL24, IL31RA, IL4, IL40, IL4I1, IL6, IL6R, IL6ST, IL7R, ILF2, ILF3, ILRUN, IMMP2L,
IMMT, IMP3, IMP4, IMPDH2, INAFM1, INAVA, INF2, ING1, ING4, ING5, INHA, INHBE, INKA2, INO80, INO80B, INO80B-WBP1, INO80C, INO80E, INPP5K, INSIG1, INSL4, INTS10, INTS12, INTS13, INTS14,
INTS2, INTS4, INTS5, INTS6, INTS7, INTS8, INVS, IPMK, IPO11, IPO13, IPO4, IPO7, IPO9, IPPK, IQCH, IQCN, IRAG1-AS1, IREB2, IRF2, IRF2BP1, IRF2BPL, IRF3, IRF7, IRF9, IRGQ,
ISCA1, ISCU, ISG20, ISG20L2, ISL2, ISOC2, IST1, ISY1, ISY1-RAB43, ITCH, ITFG2, ITGA1, ITGA2, ITGA3, ITGA5, ITGA7, ITGAV, ITGB1, ITGB1BP1, ITGB2, ITGB3BP, ITGB4, ITIH4, ITM2C, ITPA,
ITPKC, ITPR1, ITPR2, ITPRID2, ITPRIPL2, ITSN1, IVNS1ABP, IWS1, IZUMO1, JADE1, JADE2, JAG1, JAGN1, JAK2, JCAD, JHY, JKAMP, JMJD4, JMJD6, JOSD1, JOSD2, JPT1, JPT2, JPX, JRK,
JRKL, JUN, JUNB, JUP, KANSL2, KANSL3, KARS1, KAT2A, KAT5, KAT6A, KAT6B, KAT7, KAT8, KATNB1, KATNBL1, KAZALD1, KBTBD2, KBTBD4, KBTBD6, KBTBD7, KCNB1, KCNF1, KCNH4, KCNJ6, KCNN4,
KCTD10, KCTD11, KCTD13, KCTD15, KCTD2, KCTD20, KCTD21, KCTD5, KCTD7, KCTD9, KDELR1, KDF1, KDM1A, KDM2B, KDM3A, KDM3B, KDM4C, KDM5A, KDM5B, KDM5C, KDM7A, KDM8, KDSR, KEAP1, KHDC4,
KHK, KHNYN, KHSRP, KIAA0319, KIAA0513, KIAA0586, KIAA0753, KIAA0825, KICS2, KIF11, KIF16B, KIF18B, KIF1B, KIF20A, KIF20B, KIF21A, KIF22, KIF24, KIF9, KIFBP, KIFC2, KIFC3, KLC1, KLC2, KLC4,
KLF10, KLF13, KLF4, KLF5, KLF6, KLF9, KLHDC10, KLHDC4, KLHDC7A, KLHDC9, KLHL11, KLHL12, KLHL15, KLHL18, KLHL20, KLHL21, KLHL27, KLHL4, KLHL41, KLHL5, KLHL7, KLLN, KLRC3, KMT2A, KMT2D,
KMT2E, KMT5A, KMT5B, KMT5C, KNL1, KNTC1, KPNA2, KPNA4, KPNA5, KPNA7, KPNB1, KPTN, KRCC1, KRIT1, KRR1, KRT18, KRT19, KRT5, KRT7, KRT8, KRT80, KRTAP2-4, KRTAP4-6, KRTAP4-8, KRTCAP2,
KSR1, KYAT1, KYAT3, L3HYPDH, LACTB, LACTB2, LAMA5, LAMB1, LAMB2, LAMB3, LAMC1, LAMC2, LAMP1, LAMTOR1, LAMTOR2, LAMTOR4, LAMTOR5, LANCL2, LAPTM4A, LARP4, LARP7, LARS1, LAS1L, LASP1, LAT2,
LBH, LBR, LBX2, LCMT1, LCMT2, LCN2, LDAH, LDHA, LDHB, LDLRAD1, LEFTY1, LEKR1, LEMD3, LENG1, LENG8, LENG9, LEO1, LETM2, LETMD1, LGALS1, LGALS8-AS1, LGALSL, LHX6, LIAS, LIG1,
LIG3, LIMK1, LIMS1, LIN37, LIN52, LIN7C, LINC00111, LINC00112, LINC00114, LINC00184, LINC00235, LINC00239, LINC00242, LINC00261, LINC00273, LINC00313, LINC00324, LINC00339, LINC00460, LINC00467, LINC00471, LINC00473, LINC00474, LINC00479, LINC00482,
LINC00862, LINC01011, LINC01465, LINC01555, LINC01559, LINC01630, LINC01816, LINC02870, LINC02875, LINC02902, LINC03042, LINGO1, LINS1, LIPA, LIPT1, LIPT2, LLPH, LMAN2, LMBR1, LMCD1, LMF2, LMNA, LMNB1, LMTK2, LNP1,
LNPEP, LNX1, LNX2, LOC100126784, LOC100128531, LOC100129361, LOC100130093, LOC100130417, LOC100130451, LOC100130880, LOC100130987, LOC100131496, LOC100131564, LOC100131691, LOC100132356, LOC100133315, LOC100268168, LOC100270746, LOC100272217, LOC100286922, LOC100287036, LOC100287042, LOC100287944, LOC100288181, LOC100288842,
LOC100289230, LOC100289361, LOC100289511, LOC100294362, LOC100379224, LOC100505549, LOC100505782, LOC100505795, LOC100506083, LOC100506178, LOC100506368, LOC100506469, LOC100506713, LOC100506746, LOC100506801, LOC100507053, LOC100507217, LOC100507250, LOC100507501, LOC100507564, LOC100630918, LOC143666, LOC145783, LOC145837, LOC148696,
LOC150776, LOC153684, LOC256880, LOC284009, LOC284080, LOC284632, LOC286059, LOC286190, LOC286238, LOC339593, LOC339803, LOC344967, LOC374443, LOC440028, LOC440600, LOC643770, LOC644656, LOC645513, LOC646626, LOC646903, LOC647323, LOC648691, LOC648987, LOC652276, LOC728084,
LOC728743, LOC728752, LOC728819, LOC729506, LOC729970, LOC730102, LOC730668, LOC81691, LOC91450, LOH12CR2, LONP1, LONP2, LONRF3, LOXL3, LOXL4, LPCAT3, LPIN1, LPXN, LRCH4, LRFN4, LRIF1, LRIG2, LRP1, LRP10, LRP6,
LRPPRC, LRR1, LRRC15, LRRC23, LRRC24, LRRC37A3, LRRC41, LRRC45, LRRC46, LRRC49, LRRC57, LRRC58, LRRC59, LRRC8A, LRRC8E, LRRFIP2, LRRIQ3, LRRK1, LRRK2, LRSAM1, LRTOMT, LRWD1, LSG1, LSM10, LSM12,
LSM14A, LSM3, LSM4, LSM7, LSMEM1, LTA4H, LTAP1, LTBP1, LTBP3, LTBP4, LTBR, LTN1, LUC7L, LUC7L2, LUC7L3, LURAP1L, LXN, LY6K, LYPD1, LYPLA2, LYPLAL1, LYRM1, LYRM4, LYRM7, LYSMD1,
LYST, LZIC, LZTS2, M6PR, MAB21L3, MACO1, MACROD1, MAD1L1, MAD2L1BP, MAEA, MAF1, MAFF, MAFG, MAFG-AS1, MAGI1, MAGI2, MAGI2-AS3, MAGOH, MAGOHB, MAGT1, MAIP1, MAK16, MALAT1, MALL, MALSU1,
MALT1, MAML1, MAML2, MAML3, MAMLD1, MAMSTR, MAN1B1, MAN2C1, MANBAL, MAP1B, MAP1LC3C, MAP2K1, MAP2K3, MAP2K5, MAP2K6, MAP3K10, MAP3K11, MAP3K12, MAP3K13, MAP3K14, MAP3K3, MAP3K6, MAP3K7, MAP3K8, MAP4K1,
MAP7D1, MAPDA, MAPK1IP1L, MAPK3, MAPK6, MAPK7, MAPK8IP3, MAPK9, MAPKAPK5, MAPKAPK5-AS1, MAPRE1, MARCHF2, MARCHF4, MARCHF6, MARCHF7, MARCHF8, MARCKS, MARF1, MARK3, MARS1, MARS2, MAST2, MASTL, MAT2A, MATCAP1,
MATCAP2, MATR3, MAVS, MAZ, MBD3, MBD4, MBD5, MBD6, MBLAC1, MBLAC2, MBNL1, MBNL2, MBOAT7, MBTD1, MBTPS2, MC1R, MCAT, MCC, MCCC1, MCEE, MCFD2, MCL1, MCM10, MCM3AP, MCM4,
MCM7, MCM8, MCOLN1, MCRIP1, MCRS1, MCU, MCUB, MDC1, MDFIC, MDH1, MDH1B, MDH2, MDK, MDM2, MDM4, MDP1, MEAK7, MED1, MED11, MED13, MED13L, MED15, MED17, MED18, MED19,
MED20, MED22, MED23, MED25, MED29, MED31, MED4, MED7, MED9, MEF2A, MEF2D, MEGF8, MEGF9, MEIG1, MEIOB, MEIS1, MELK, MELTF, MEMO1, MEPCE, MESD, MET, METAP1D, METAP2, METTL1,
METTL13, METTL16, METTL17, METTL18, METTL21A, METTL23, METTL25, METTL25B, METTL26, METTL2A, METTL2B, METTL3, METTL5, METTL6, METTL8, MEX3B, MFAP1, MFAP3L, MFAP4, MFGE8, MFN2, MFSD1, MFSD11, MFSD12, MGAM,
MGAT1, MGAT2, MGAT4B, MGAT5B, MGC16275, MGME1, MGRN1, MGST1, MGST3, MIAT, MICAL2, MICALL1, MICALL2, MICOS13, MICU1, MICU3, MID1IP1, MIDEAS, MIDN, MIEF2, MIEN1, MIER1, MIF4GD, MINDY2, MINDY3,
MIOS, MIR100, MIR100HG, MIR1181, MIR1204, MIR1208, MIR1252, MIR125A, MIR125B2, MIR1260B, MIR1281, MIR1288, MIR1292, MIR1293, MIR141, MIR150, MIR1538, MIR155, MIR181A2HG, MIR181B2, MIR1908, MIR191, MIR1915, MIR1915HG, MIR193A,
MIR200C, MIR21, MIR2110, MIR2116, MIR2117, MIR22, MIR22HG, MIR23B, MIR24-1, MIR27B, MIR2861, MIR301A, MIR3074, MIR30A, MIR3124, MIR3134, MIR3143, MIR3148, MIR3153, MIR3175, MIR3184, MIR3189, MIR3190, MIR3191, MIR3193,
MIR3198-2, MIR31HG, MIR320A, MIR33B, MIR3622A, MIR3622B, MIR3651, MIR3652, MIR3654, MIR3655, MIR365A, MIR3661, MIR3678, MIR374A, MIR375, MIR3912, MIR3913-1, MIR3913-2, MIR3926-1, MIR3926-2, MIR3928, MIR3936, MIR3960, MIR3973, MIR423,
MIR425, MIR4258, MIR4276, MIR4282, MIR4426, MIR4434, MIR4435-1, MIR4435-2, MIR4439, MIR4440, MIR4449, MIR4451, MIR4453, MIR4453HG, MIR4462, MIR4470, MIR4472-2, MIR4479, MIR4482, MIR4492, MIR4503, MIR4505, MIR4515, MIR4519, MIR4521,
MIR4522, MIR4523, MIR4530, MIR4531, MIR4638, MIR4645, MIR4648, MIR4649, MIR4651, MIR4653, MIR4663, MIR4664, MIR4669, MIR4674, MIR4687, MIR4698, MIR4707, MIR4710, MIR4712, MIR4715, MIR4724, MIR4727, MIR4733, MIR4734, MIR4738,
MIR4754, MIR4756, MIR4757, MIR4764, MIR4784, MIR4785, MIR4795, MIR484, MIR497HG, MIR545, MIR548AD, MIR549A, MIR554, MIR561, MIR569, MIR570, MIR583, MIR589, MIR611, MIR615, MIR632, MIR636, MIR641, MIR658, MIR663A,
MIR663B, MIR7-3, MIR7-3HG, MIR760, MIR92B, MIR933, MIR935, MIR936, MIR99B, MIRLET7A2, MIRLET7C, MIRLET7E, MIRLET7I, MIS12, MIS18BP1, MISP, MITD1, MIX23, MKKS, MKLN1, MKRN1, MKRN2, MKS1, MLEC, MLF2,
MLH1, MLLT10, MLLT11, MLLT6, MLPH, MLST8, MLX, MMAB, MMADHC, MMP10, MMP19, MMP7, MMRN2, MMS19, MNAT1, MNT, MOB1A, MOB4, MOCOS, MOCS3, MON1B, MON2, MORF4L1, MORF4L2, MORN2,
MORN4, MOSPD3, MPC2, MPDU1, MPHOSPH10, MPI, MPLKIP, MPP3, MPP4, MPRIP, MPV17, MRC2, MRGBP, MRGPRG, MRGPRG-AS1, MRM1, MRM3, MRNIP, MROH6, MROH8, MRPL1, MRPL10, MRPL11, MRPL12, MRPL13,
MRPL15, MRPL16, MRPL17, MRPL2, MRPL21, MRPL24, MRPL27, MRPL3, MRPL30, MRPL33, MRPL34, MRPL35, MRPL38, MRPL40, MRPL42, MRPL44, MRPL45, MRPL45P2, MRPL46, MRPL48, MRPL49, MRPL51, MRPL53, MRPL54, MRPL55,
MRPL58, MRPL9, MRPS10, MRPS11, MRPS12, MRPS14, MRPS15, MRPS16, MRPS18C, MRPS2, MRPS23, MRPS24, MRPS25, MRPS26, MRPS27, MRPS28, MRPS33, MRPS34, MRPS35, MRPS5, MRPS7, MRPS9, MRTFA, MRTO4, MSANTD3,
MSANTD4, MSH2, MSH6, MSL1, MSL2, MSRB1, MST1P2, MT1E, MT2A, MTA2, MTAP, MTARC2, MTBP, MTCH2, MTCL3, MTERF1, MTERF2, MTERF3, MTERF4, MTF2, MTG2, MTHFD2, MTHFD2L, MTHFR, MTHFS,
MTIF2, MTMR11, MTMR14, MTMR2, MTMR4, MTMR9, MTMR9LP, MTNAP1, MTOR, MTR, MTREX, MTRF1L, MTRFR, MTTP, MTUS1, MTX1, MUC1, MUC2, MUL1, MUS81, MUTYH, MVK, MVP, MXD1, MXD3,
MYADM, MYBBP1A, MYBPH, MYC, MYCBPAP, MYD88, MYDGF, MYEOV, MYG1, MYH16, MYH7B, MYH9, MYL12A, MYL12B, MYL6, MYL6B, MYLK-AS1, MYNN, MYO10, MYO18A, MYO19, MYO1B, MYO1E, MYO9A, MYOCD,
MYOF, MYRF-AS1, MZB1, MZF1, MZT2A, N4BP2, NAA15, NAA16, NAA20, NAA25, NAA35, NAA38, NAA40, NAA50, NAA80, NAB2, NABP1, NABP2, NACA, NACC1, NADK2, NAGK, NAGLU, NAGPA, NAIF1,
NAMPT, NANP, NAP1L1, NAPA, NAPEPLD, NARF, NASP, NAT10, NAT9, NBAS, NBEAL1, NBL1, NBN, NBPF1, NBPF15, NBR1, NBR2, NCAPD2, NCAPH2, NCBP1, NCBP3, NCEH1, NCOA3, NCOA7, NCOR1,
NCSTN, NDC1, NDE1, NDOR1, NDRG1, NDUFA10, NDUFA11, NDUFA12, NDUFA13, NDUFA2, NDUFA3, NDUFA5, NDUFA7, NDUFAB1, NDUFAF1, NDUFAF3, NDUFAF5, NDUFAF7, NDUFAF8, NDUFB1, NDUFB10, NDUFB11, NDUFB3, NDUFB6, NDUFB7,
NDUFB9, NDUFC1, NDUFC2, NDUFC2-KCTD14, NDUFS1, NDUFS3, NDUFS4, NDUFS5, NDUFS7, NDUFS8, NDUFV1, NDUFV2, NDUFV3, NEBL, NECAB3, NECAP1, NECTIN1, NECTIN2, NECTIN4, NEDD8, NEDD8-MDP1, NEIL3, NEK2, NEK4, NEK7,
NEK8, NEK9, NELFA, NEMF, NEMP2, NES, NEU1, NEU3, NEURL1, NEURL2, NEURL3, NEURL4, NEXN, NF1, NFAT5, NFATC2, NFATC2IP, NFE2L1, NFE2L2, NFIL3, NFKB1, NFKB2, NFKBIA, NFKBIB, NFKBID,
NFKBIL1, NFS1, NFU1, NFX1, NFYC, NGLY1, NGRN, NHLRC1, NHLRC2, NHP2, NIBAN2, NICN1, NIF3L1, NIM1K, NINL, NIP7, NIPA2, NIT1, NKAP, NKAPD1, NKAPP1, NKIRAS1, NKIRAS2, NKTR, NLE1,
NLK, NLN, NLRX1, NMB, NME1, NME1-NME2, NME2, NME3, NME4, NME7, NMI, NMNAT1, NMRAL1, NMRAL2P, NMT1, NNMT, NOA1, NOB1, NOC3L, NOC4L, NOCT, NOD1, NOG, NOL10, NOL11,
NOL4L, NOL6, NOL7, NOL8, NOL9, NOLC1, NOP10, NOP16, NOP2, NOP53, NOP56, NOP58, NOP9, NOSIP, NOTCH1, NOTCH2NLA, NOXA1, NPAS2, NPAS4, NPC1, NPLOC4, NPM1, NPM3, NPR3, NPRL2,
NPTN, NPY4R, NQO1, NR1D1, NR1D2, NR1H2, NR1H3, NR2C1, NR2F1, NR2F2, NR2F6, NR3C1, NR4A2, NR4A3, NR5A2, NR6A1, NRAP, NRBF2, NRBP1, NRDC, NRDE2, NRG4, NRP1, NRSN2, NSA2,
NSFL1C, NSL1, NSMCE2, NSRP1, NSUN2, NSUN3, NSUN4, NT5C, NT5DC3, NTMT1, NTN4, NTPCR, NUAK1, NUAK2, NUBP2, NUCB1, NUCB2, NUCKS1, NUCLEOLIN, NUDCD1, NUDCD2, NUDCD3, NUDT13, NUDT18, NUDT19,
NUDT2, NUDT22, NUDT5, NUDT6, NUDT8, NUDT9, NUF2, NUFIP2, NUMA1, NUMB, NUMBL, NUP107, NUP133, NUP153, NUP155, NUP160, NUP188, NUP205, NUP214, NUP35, NUP37, NUP42, NUP54, NUP62, NUP85,
NUP88, NUP98, NUS1, NUSAP1, NUTF2, NVL, NXF1, NXN, NXNL2, NXT1, OAZ2, OAZ3, OBSL1, OCIAD2, ODAD1, ODAD3, ODAD4, ODC1, ODR4, OGA, OGDH, OGFOD2, OGT, OIP5, OIP5-AS1,
OLMALINC, OMA1, OPA1, OPA3, OPN3, OPTN, OR56B1, OR7G3, ORAI1, ORC1, ORC2, ORC4, ORMDL1, ORMDL2, ORMDL3, OSBP, OSBPL10, OSBPL2, OSBPL3, OSBPL6, OSBPL7, OSBPL8, OSCAR, OSCP1, OSER1,
OSGEP, OSGEPL1, OSGIN1, OSGIN2, OSMR, OSR2, OTUB1, OTUB2, OTUD7B, OTX1, OVCA2, OXLD1, OXNAD1, OXSM, OXSR1, OXTR, P3H2, P3H4, P4HA1, P4HB, P4HTM, PA2G4P4, PAAF1, PABIR1, PABPC1,
PABPN1, PACS1, PACSIN3, PADI3, PAF1, PAFAH1B1, PAFAH1B2, PAFAH1B3, PAFAH2, PAGR1, PAIP2, PAK1, PAK1IP1, PAK2, PAK4, PALS1, PAN2, PANK1, PANK2, PAPPA, PAQR4, PARD6A, PARD6B, PARK7, PARL,
PARN, PARP2, PARP4, PARP6, PARPBP, PART1, PATL1, PAWR, PAXBP1, PAXIP1, PAXX, PBDC1, PBLD, PBRM1, PBX3, PC, PCBD2, PCBP1, PCBP1-AS1, PCBP2, PCDH9, PCF11, PCGF1, PCGF2, PCGF6,
PCID2, PCIF1, PCM1, PCMT1, PCNA-AS1, PCNP, PCNX2, PCNX3, PCNX4, PCSK4, PCSK5, PCYT1A, PDAP1, PDCD11, PDCD1LG2, PDCD2L, PDCD6, PDCD6IP, PDCL, PDCL3, PDE12, PDE4A, PDE4D, PDE6D, PDE7A,
PDE7B, PDE8A, PDF, PDIA5, PDK1, PDK2, PDLIM2, PDLIM7, PDS5A, PDXDC1, PDZD7, PDZD8, PDZK1, PEA15, PEAK1, PEF1, PELO, PELP1, PEMT, PEPD, PER1, PER2, PERP, PET100, PEX1,
PEX12, PEX13, PEX16, PEX3, PEX39, PEX5, PFAS, PFDN2, PFDN4, PFKFB2, PFKM, PFN1, PFN2, PGAM5, PGAP2, PGAP3, PGBD2, PGBD4, PGD, PGGT1B, PGM2L1, PGP, PGS1, PHAF1, PHAX,
PHB1, PHB2, PHC3, PHF1, PHF12, PHF14, PHF19, PHF23, PHF5A, PHF8, PHIP, PHKA2, PHLDA1, PHLDA2, PHPT1, PHRF1, PHTF1, PHTF2, PI16, PI4K2A, PI4KB, PIAS3, PIERCE1, PIF1, PIGB,
PIGF, PIGG, PIGL, PIGO, PIGS, PIGT, PIGW, PIH1D1, PIH1D2, PIKFYVE, PIM1, PIM2, PIM3, PIMREG, PIP4K2B, PIP4K2C, PIP5K1A, PIP5KL1, PIR, PIR-FIGF, PITHD1, PITPNA, PITPNC1, PITPNM1, PITPNM3,
PITRM1, PIWIL2, PJA2, PJVK, PKD2L2, PKM, PKN1, PKN2, PKN3, PKP3, PLA2G15, PLA2G4C, PLA2G6, PLAA, PLAAT3, PLAG1, PLAU, PLAUR, PLCB4, PLCD1, PLCD3, PLCE1, PLCXD2, PLD1, PLD3,
PLEC, PLEKHA3, PLEKHA7, PLEKHA8, PLEKHA8P1, PLEKHB2, PLEKHG2, PLEKHG4, PLEKHH3, PLEKHJ1, PLEKHM3, PLGRKT, PLIN3, PLK2, PLK3, PLOD2, PLOD3, PLP2, PLPBP, PLPP1, PLPP2, PLPP3, PLPP6, PLS1, PLS3,
PLSCR1, PLSCR3, PLXNB2, PMEPA1, PMF1, PMF1-BGLAP, PMPCB, PMS1, PMS2, PMVK, PNISR, PNKD, PNKP, PNMT, PNN, PNO1, PNPLA8, PNPO, PNPT1, PNRC2, POC1A, POC1B, POC1B-GALNT4, POC5, POFUT3,
POFUT4, POGLUT3, POGZ, POLA2, POLD1, POLD3, POLD4, POLDIP3, POLE3, POLG, POLG2, POLK, POLL, POLQ, POLR1A, POLR1B, POLR1C, POLR1D, POLR1F, POLR1G, POLR1H, POLR2A, POLR2B, POLR2C, POLR2I,
POLR2J4, POLR2K, POLR2L, POLR2M, POLR3A, POLR3B, POLR3C, POLR3D, POLR3E, POLR3F, POLR3G, POLR3K, POLRMT, POMT2, PON1, PON2, PON3, POP4, POP5, POP7, POR, POT1, POU2F1, POU6F1, PPAN,
PPAN-P2RY11, PPARGC1B, PPBPP2, PPCDC, PPFIA3, PPFIBP1, PPFIBP2, PPHLN1, PPIA, PPIB, PPID, PPIEL, PPIG, PPIL2, PPIL3, PPIL4, PPIL6, PPM1B, PPM1D, PPM1G, PPM1H, PPM1L, PPM1N, PPME1, PPOX,
PPP1CB, PPP1CC, PPP1R12A, PPP1R12C, PPP1R13L, PPP1R14A, PPP1R14B, PPP1R15A, PPP1R15B, PPP1R27, PPP1R35, PPP1R37, PPP1R3C, PPP1R3D, PPP1R8, PPP1R9B, PPP2CA, PPP2CB, PPP2R1A, PPP2R3B, PPP2R3C, PPP2R5B, PPP2R5E, PPP3CA, PPP3CA-DT,
PPP3R1, PPP4R3A, PPP4R3B, PPP5C, PPP6C, PPP6R1, PPP6R3, PPRC1, PPWD1, PQBP1, PRADC1, PRAF2, PRAG1, PRAME, PRC1, PRCC, PRDM1, PRDM10, PRDM10-DT, PRDM4, PRDX1, PRDX3, PRDX5, PRECSIT, PRELID2,
PREPL, PRH1-PRR4, PRICKLE2, PRICKLE3, PRIM1, PRKAB1, PRKAB2, PRKAG1, PRKAR1A, PRKCA, PRKCI, PRKCSH, PRKDC, PRKRA, PRKRIP1, PRMT1, PRMT2IP, PRMT3, PRMT5, PRMT9, PRNP, PROB1, PROCR, PRORP, PRORSD1P,
PROSER3, PRPF31, PRPF38A, PRPF4, PRPF40A, PRPF40B, PRPF6, PRPF8, PRPH2, PRPSAP1, PRPSAP2, PRR11, PRR12, PRR13, PRR14, PRR15L, PRR19, PRR7, PRRG2, PRRT2, PRSS23, PRSS27, PRTG, PSAP, PSAT1,
PSCA, PSD, PSD3, PSEN1, PSENEN, PSMA3-AS1, PSMA4, PSMA6, PSMB1, PSMB10, PSMB2, PSMB3, PSMB4, PSMB5, PSMB6, PSMB7, PSMC1, PSMC2, PSMC3, PSMC3IP, PSMC4, PSMC5, PSMC6, PSMD1, PSMD11,
PSMD12, PSMD13, PSMD14, PSMD2, PSMD3, PSMD4, PSMD5, PSMD7, PSMD8, PSMD9, PSME3, PSME4, PSMG3, PSPH, PSTK, PSTPIP1, PTBP1, PTBP3, PTCD1, PTCD2, PTCD3, PTDSS1, PTDSS2, PTEN, PTGES2,
PTGES3, PTGR1, PTGR2, PTGS2, PTK2, PTK2B, PTK6, PTMA, PTMS, PTOV1, PTP4A1, PTP4A2, PTPA, PTPN1, PTPN11, PTPN12, PTPN13, PTPN14, PTPN23, PTPN4, PTPN9, PTPRH, PTPRN, PTRH2, PTRHD1,
PTS, PUF60, PUM1, PUM3, PURB, PUS1, PUS10, PVR, PVT1, PWP1, PWWP2B, PXT1, PYCR2, PYGB, PYGM, PYGO2, PYM1, PYROXD1, QPCTL, QSOX1, QTRT2, R3HCC1, R3HCC1L, R3HDM1, R3HDM2,
RAB10, RAB11A, RAB11B, RAB11FIP3, RAB11FIP5, RAB13, RAB14, RAB17, RAB1A, RAB1B, RAB21, RAB27B, RAB29, RAB2B, RAB30, RAB33B, RAB34, RAB35, RAB39B, RAB3GAP2, RAB4B, RAB4B-EGLN2, RAB5A, RAB5B, RAB5C,
RABAC1, RABEPK, RABGGTB, RABIF, RABL3, RAC3, RACK1, RAD1, RAD17, RAD18, RAD23A, RAD23B, RAD50, RAD51AP1, RAD51B, RAD51C, RAD52, RAD9A, RAD9B, RAET1E, RAET1L, RAF1, RALB, RALGAPA1, RALY,
RAMAC, RAMP1, RAN, RANBP10, RANBP2, RANBP6, RANGAP1, RANGRF, RAP1B, RAP2A, RAP2B, RAPGEF1, RAPGEF3, RAPGEF6, RAPH1, RARA, RARB, RARG, RARS1, RASA2, RASAL2, RASD1, RASSF10, RASSF3, RASSF9

Gene list: FOSL2_A549_hg19_2
